GO term: fructose-2,6-bisphosphate 2-phosphatase activity
Species: Caenorhabditis elegans
Database: Gene Ontology annotations
Description: Catalysis of the reaction: D-fructose 2,6-bisphosphate + H2O = D-fructose-6-phosphate + phosphate.
Identifier: GO:0004331
Parent terms: is a sugar-phosphatase activity
Aspect: molecular function
Evidence codes: IBA biological aspect of ancestor; IEA electronic annotation

Genes annotated directly (2):
- pfkb-1.1 (6-phosphofructo-2-kinase domain-containing protein): enables, IBA
- pfkb-1.2 (Fructose-2,6-bisphosphatase): enables, IEA; IBA
